# ATP6V1C1

Organism: Homo sapiens
Source: Harmonizome dataset Pathway Commons Protein-Protein Interactions
Set type: interacting protein
Association: protein-protein associations from low-throughput or high-throughput protein-protein interaction data
Measurement: association by data aggregation

ATPase, H+ transporting, lysosomal 42kDa, V1 subunit C1. This gene encodes a component of vacuolar ATPase (V-ATPase), a multisubunit enzyme that mediates acidification of intracellular compartments of eukaryotic cells. V-ATPase dependent acidification is necessary for such intracellular processes as protein sorting, zymogen activation, receptor-mediated endocytosis, and synaptic vesicle proton gradient generation. V-ATPase is composed of a cytosolic V1 domain and a transmembrane V0 domain. The V1 domain consists of three A and three B subunits, two G subunits plus the C, D, E, F, and H subunits. The V1 domain contains the ATP catalytic site. The V0 domain consists of five different subunits: a, c, c', c'', and d. Additional isoforms of many of the V1 and V0 subunit proteins are encoded by multiple genes or alternatively spliced transcript variants. This gene is one of two genes that encode the V1 domain C subunit proteins and is found ubiquitously. This C subunit is analogous but not homologous to gamma subunit of F-ATPases. Previously, this gene was designated ATP6D. [provided by RefSeq, Jul 2008] (NCBI Entrez Gene Database, 528)

Genes (612):
PHB2, SNF8, SLC35F6, VPS25, PPP1R7, EIF2B3, STAM, RAB17, RABAC1, MAPK7, RAPGEF4, SEL1L, NSMCE3, SNX13, LAMP2, PAWR, OSBPL10, ANXA11, MYH14, CD9, HLA-C, ECSIT, EZR, MSN, CDK4,
MYL6B, RAB33B, MITD1, COPE, LDHA, LUC7L2, ARF1, SEPTIN14, VSNL1, RAB35, DCTN2, VAV2, PLA2G4B, EIF2B4, SNX4, STAT1, RDX, XPO7, SYNJ2BP, SNAP23, VPS33A, RIGI, GSK3B, SRP68, GOLIM4,
ERLIN2, EPS8, GSPT2, ATP6V1E1, TSN, TLN2, STEAP3, ANKRD11, ATM, SCFD2, TBC1D15, SET, ZW10, SNX6, PLEKHH1, ATP6V0D1, LRCH4, FGD4, UBXN1, PLEKHG3, VPS18, ANXA6, PIK3C2B, EXOC1, CSNK1A1,
EXOC6, DST, ERGIC3, PDS5A, TKFC, UBC, PLEKHA5, VAMP8, ATP6V1H, RAN, STX3, ARCN1, AHNAK, AGK, GRB2, TBC1D4, PKP4, DOCK5, FTH1, STXBP2, TMED10, BLOC1S6, GIGYF2, RIMS1, SHB,
SMC3, ANXA9, ARAP1, VPS4B, FLOT1, RAB7A, COPZ1, RASL11A, ANP32E, SRP72, RANBP17, DGKQ, STAMBPL1, SMC4, ERGIC1, STX5, XPO5, SCFD1, ATP6V1B2, BAZ1B, SARS1, SNX3, PPP2R2A, VPS33B, ACTN4,
RHOT2, ATP6V1D, RAC1, C11ORF48, EPHA2, CAND1, PSEN1, CHMP3, AP1G1, CDIPT, APEX1, SGK3, GPRC5A, ZFPL1, SCAMP3, TPX2, RAB9A, RAB15, VPS37B, MYH9, CSE1L, USO1, S100A11, PITPNB, NUP50,
ATP6V0C, RAB18, COPG1, TLN1, ARHGDIB, TJP2, MYO7B, USH1C, SFT2D3, PLS1, TMEM192, VPS4A, KIF2A, CHMP1A, MAPK1, STX8, RAB19, GNB1, DYNC1H1, PLEKHA2, SNX1, VAPB, SMAD4, ANXA1, MOSPD2,
MAPRE1, RAB43, DYNC1I2, CSK, HCFC1, COPB2, AP3S1, VPS36, ILKAP, MOV10, SSR1, ATP6V1B1, RINT1, ANXA3, PPP1CB, SETD3, VASP, GBF1, MAPK14, LAMTOR1, ULK3, EHD1, EXOC8, IST1, TJP1,
MYO3B, STX4, DGKK, VAMP7, CDK5, TRRAP, RAB6A, CD63, BANF1, UNC93B1, SLC25A33, PDCD10, PTK2, TEC, PPM1A, TXLNA, MYOF, PITPNA, SEC23A, ARHGAP8, TNFAIP8, IDE, VPS28, NRF1, RALB,
GNAI2, VAPA, RAB2A, SIGMAR1, TRIM28, CTNND1, CPT1A, SNX2, EXOC3, CD46, GDI2, RAB5B, ARHGAP35, PRKAB1, CALR, FNTA, LMO7, SHMT1, GLYR1, MAPK3, MAPKAPK3, SART3, CDC5L, BAZ1A, ARFIP1,
GPA33, STIP1, WASL, RAB11B, GAA, TRAPPC3, IQGAP1, EIF2B5, SRSF5, ATP6V0A1, PRKCD, MAP2K4, PPL, BCAP29, RRAS, NUDC, MARK2, USE1, ERLIN1, ADRM1, RRAS2, PLEC, UBQLN1, UBAC2, PGAM5,
SAR1A, CDC42, WNK1, STX17, ANXA2, RIF1, DNMBP, COPB1, SEPTIN2, TRAPPC4, RANBP1, MRPS35, VPS16, DIDO1, SCAMP1, SYK, CAB39, TOM1, HGS, UCHL3, SEPTIN9, CAPZA2, STAT3, ELMO3, ZWINT,
SERPINA3, STARD10, XPOT, CTSD, MVP, GRIPAP1, VTA1, AP3D1, BET1, PPP4R3A, NAPG, LDHB, PIK3R1, FLNB, PIN1, KIF1A, ANXA4, STARD5, RSF1, CENPV, USP8, EPS8L2, RAP2B, KIF5B, PSMG3,
ARF6, SELENBP1, VTI1B, SEPTIN11, IPCEF1, KHDRBS1, SH3GL2, PLEK2, NCSTN, CNPY3, CHMP2B, CDK1, GTF2A1, MAP2K3, SDF4, PTP4A1, RBX1, ACAP2, WASF2, ARL8A, ATP6AP1, ATP6V1G1, CHMP5, EIF2B1, CKAP5,
PLBD1, IFRD1, KLC1, AXIN1, SPTAN1, MTOR, RAP1GDS1, PRAF2, RAB10, CHMP1B, GNAS, SMC2, VAC14, IVNS1ABP, EXOC4, RMND1, ADAM10, CPNE3, VAMP3, FLNA, CHMP2A, ACTG1, VPS51, CSNK2A2, LGR5,
PHB1, NASP, FNBP1L, RSU1, CACYBP, PPP5C, CYFIP1, SPECC1L, KIF20B, RAB3GAP1, SEC61B, WASHC2A, PKN2, PKM, NSF, GSPT1, ANXA5, ACOT11, COG4, CHP1, TYMS, KLC4, DNM1L, SKP1, AP2B1,
STXBP3, RAB22A, EXOC7, KLC2, STOML2, UBQLN2, FRMPD3, XPO4, PPARG, CHD3, HOOK1, AIDA, RAB1A, JAK1, TXLNG, URGCP, RTN3, SRP14, PDCD4, SEPTIN10, PLEKHA7, IQGAP2, ARF4, CHMP4B, RPS6KA5,
RACGAP1, DOCK6, CNN2, HSPA1B, TP53BP2, SEPTIN8, ATP6V1A, MAPK8, STX16, VPS35, XPO1, EHD4, TACSTD2, PRKDC, PLAA, TRIM24, STOM, STAG1, GAPDH, CASP10, TAP1, VPS26A, MAD2L1, CTTN, GGH,
PCNA, UBE2O, RABEP1, RACK1, RAB5A, CAPZA1, LGMN, DNAJC5, BCAP31, NCAPG, DOCK1, COMMD5, SEPTIN7, USP9X, IQGAP3, RAB21, CHD4, LIN7C, RABL6, CISD1, COG3, EPB41L2, LRP10, KIFC1, NRBP1,
TPM3, ARL6IP1, RAB13, SNX12, ARHGEF10L, SHMT2, SNX14, COMMD3, TNPO1, SLC30A9, CADPS2, MCM2, KPNB1, PPP2R1A, VPS29, GNAI3, CPNE1, RHOA, CFL1, ATG7, PLIN3, AP1M2, SCAMP2, GNAI1, KIF4A,
SMC1A, ABR, FCSK, ARL2, ANXA7, ANP32B, DCTN3, TM9SF1, TMOD3, DUSP3, SEC31A, DNAJC13, SNPH, SCARB2, ATG5, RAC2, RAB23, CCND1, CLTC, PTPN1, LGALS4, PLA2G4A, RHEB, LASP1, CASK,
ENO1, BLOC1S5, ATP6V1C2, UHRF1, RALA, GBA1, GOSR1, SACM1L, NRAS, ACTN1, SEC22B, ABCD3, PDCD6IP, MGST3, CLTA, SWAP70, FLNC, BIN1, CCDC50, SYNE2, RABL3, AKT1S1, SMAD2, MYO1D, MYO1B,
PPP1CA, STX18, GOSR2, BCCIP, RAB14, GOLPH3, MYL6, RAB5C, PDS5B, DYNC1LI2, ACTB, MAPK8IP3, MX1, EXOC5, DNM2, RHOT1, ZFYVE1, PPP2CA, VIPAS39, PRKAG1, NIBAN2, EIF2D, RCC2, RANGAP1, SEC61A1,
HTT, CANX, SNX5, PLEKHF2, GOPC, LAMP1, CDC42BPB, EIF2B2, STX12, DIAPH1, PLCB3, CISD2, IPO5, GNA11, PPP1R9B, RAP1A, EXOC2, EPS8L3, PDCD6, VTI1A, CTNNB1, TAP2, ZWILCH, ASAH1, TAGLN2,
OSBP, TXNDC17, RAB8A, RAB11A, PRKAR2A, PHGDH, SPTBN1, ASPSCR1, AP2A1, ARL1, TFRC, SCP2

Link: http://www.ncbi.nlm.nih.gov/gene/528
